Cardiomegaly
Homo sapiens, Harmonizome dataset dbGAP Gene-Trait Associations

Increased size of the heart. (Human Phenotype Ontology, HP_0001640)

Set type: trait
Association: gene-trait associations curated from genetic association studies
Measurement: genetic association by data aggregation from genome-wide association and other genetic association studies

Genes (15):
AEBP2, FAT3, PARVA, COL17A1, ESRRG, MEF2C, RAF1, FGF1, EBF1, ST3GAL1, NAV3, LINC01205, PHF11, MIR99AHG, LMNTD1
